Relations of Homo sapiens FBXW2 in curated interaction databases, through Pathway Commons

FBXW2 interacts with ARIH1 (IntAct/BioGRID) [PMID 28514442, 33961781]; BTG1 (BioGRID) [PMID 22975506]; BTG2 (BioGRID) [PMID 22975506]; BTRC (IntAct/BioGRID) [PMID 28090088, 28514442, 33961781]; CACYBP (IntAct) [PMID 25036637]; CDC34 (BioGRID) [PMID 10531035]; CDC37 (IntAct) [PMID 22939624, 25036637]; CLVS2 (IntAct/BioGRID) [PMID 32296183]; CTNNB1 (BioGRID) [PMID 30918250]; CUL1 (IntAct/BioGRID/HPRD) [PMID 10531035, 14603323, 19398581, 21145461, 22268729, 23108047 and 4 more]; DENND2D (BioGRID) [PMID 35831314]; EP300 (BioGRID) [PMID 19297328]; FBXO17 (IntAct/BioGRID) [PMID 26186194, 28514442, 33961781]; FBXO42 (BioGRID) [PMID 36129980]; FBXO6 (BioGRID) [PMID 22268729]; FBXO7 (IntAct/BioGRID) [PMID 26496610, 28514442, 33961781]; FBXW7 (IntAct/BioGRID) [PMID 28514442, 33961781]; FBXW8 (BioGRID) [PMID 21946088]; FKBPL (IntAct) [PMID 25036637]; GCM1 (IntAct/BioGRID) [PMID 15640526, 23651062]; HNF4A (BIND) [PMID 14988562]; HNRNPH1 (BioGRID) [PMID 26760575]; HSP90AA1 (IntAct/BioGRID) [PMID 22939624, 25036637]; HSP90AB1 (IntAct) [PMID 22939624, 25036637]; JTB (BIND) [PMID 10531037, 15070733].
FBXW2 interacts with KHSRP (BioGRID) [PMID 33101872]; MAP3K7 (BioGRID) [PMID 33962073]; MSX2 (BioGRID) [PMID 31548378]; MTDH (BioGRID) [PMID 33962073]; MYB (HPRD) [PMID 18765672]; NUDC (IntAct) [PMID 25036637]; NUDCD2 (IntAct) [PMID 25036637]; RACK1 (IntAct/BioGRID) [PMID 23651062]; RBX1 (BioGRID) [PMID 19398581, 28090088, 33961781]; RELA (BioGRID) [PMID 34465889]; REST (BioGRID) [PMID 18354482]; RIGI (BioGRID) [PMID 32513696]; SKP1 (BIND/IntAct/DIP/BioGRID/HPRD) [PMID 10531035, 10531037, 11238952, 15070733, 19398581, 20596027 and 8 more]; SKP2 (BioGRID) [PMID 28090088, 30918250]; SPANXN3 (IntAct/BioGRID) [PMID 26186194, 28514442, 33961781]; STIP1 (IntAct) [PMID 25036637]; SUGT1 (IntAct) [PMID 25036637]; TAF1 (BIND) [PMID 12808131]; TRIM54 (IntAct/BioGRID) [PMID 31391242]; TRIM9 (BioGRID) [PMID 33961781]; TTC9C (BioGRID) [PMID 33961781]; UBE2D2 (BioGRID) [PMID 10531035]; UBE2L3 (BioGRID) [PMID 33961781].
FBXW2 is in a complex with CUL1 (IntAct/CORUM) [PMID 14681455, 15520277, 15640526, 34445249, 35414786]; RBX1 (IntAct) [PMID 14681455, 15520277, 34445249, 35414786]; SKP1 (IntAct/CORUM) [PMID 14681455, 15520277, 15640526, 34445249, 35414786].